Organism: Homo sapiens
Source: Enrichr library GlyGen Glycosylated Proteins 2022
Set type: proteins carrying a glycan
Resource: https://www.glygen.org/

Genes (55):
ASPN BGN CD47 CD59 CD68 CLN5 COL12A1 COL5A1 COL6A2 COL6A3 CTSC CTSD ENTPD2 FBN1 FGL2 FKBP10 FKBP9 FMOD FN1 GLB1 GOLM1 GPC1 HPX ITGAV JCHAIN
L1CAM LAMA4 LAMP1 LAMP2 LRP1 LTBP2 LTF LUM MFAP4 MRC2 NAGLU P2RX4 PDIA2 PIGR PIP POSTN PPT1 PRELP PTGDS SCARB2 SEL1L SERPINA1 SSR1 STT3A STT3B
TCN1 TFRC THBS1 TSPAN3 UMOD

Gene set: G66621EA
